Organism: Homo sapiens
Source: DSigDB
Evidence: ChEMBL activity

Targets (3):
- DNMT1 (DNA methyltransferase 1)
- SMAD2 (SMAD family member 2)
- SMAD3 (SMAD family member 3)

Compound: Bisdemethoxycurcumin
